# keratinization

Organism: Homo sapiens
Source: miEAA, miRPathDB GO Biological process mature

microRNAs (1):
- hsa-miR-335-5p
